Organism: Rattus norvegicus
Source: Alliance of Genome Resources disease annotations
Evidence codes: IEA electronic annotation

Associated genes (1):
- Cpt1a: implicated via orthology, IEA based on CPT1A (Hsa), Cpt1a (Mmu)

Disease: carnitine palmitoyltransferase I deficiency
A lipid metabolism disorder that is characterized by impaired mitochondrial oxidation of long chain fatty acids in the liver and kidneys resulting in episodes of illness- or fasting-induced hypoketotic hypoglycemia, and has material basis in autosomal recessive inheritance of homozygous or compound heterozygous mutation in the carnitine palmitoyltransferase 1A gene (CPT1A) on chromosome 11q13.
Identifier: DOID:0090129
Synonyms: carnitine palmitoyl transferase 1A deficiency; carnitine palmitoyl transferase 1 deficiency; carnitine palmitoyltransferase 1 deficiency; Carnitine Palmitoyltransferase IA Deficiency; carnitine palmitoyl transferase IA deficiency; CARNITINE PALMITOYLTRANSFERASE TYPE I DEFICIENCY
Parent terms: is a lipid metabolism disorder; is a hypoglycemia
